Phenotype: presumptive diencephalon
Species: Danio rerio
Database: ZFIN single-gene phenotypes, by affected structure or process
Description: Embryonic structure that gives rise to the diencephalon.
Identifier: ZFA:0000574
Parent terms: is a anatomical entity; is a embryonic structure; part of neural keel
Aspect: zebrafish anatomy

Genes whose perturbation gives this phenotype (1):
- axin1 (axin 1): (increased size) axin1<tm13/tm13> ZDB-PUB-970210-16
